microRNA set: negative regulation of calcium ion-dependent exocytosis (GO:0045955)
Species: Rattus norvegicus
Database: miEAA, GO Annotations indirect mature

microRNAs (7):
- rno-miR-292-5p
- rno-miR-29a-3p
- rno-miR-30a-5p
- rno-miR-30e-5p
- rno-miR-34a-3p
- rno-miR-34a-5p
- rno-miR-499-5p
